Structure: mesoderm (part 2 of 2)
Species: Danio rerio
Database: Alliance of Genome Resources curated wild-type expression
Identifier: ZFA:0000041
Parent terms: is a anatomical entity; is a primary germ layer
Child terms with annotated genes: presumptive segmental plate (51); pronephric mesoderm (58); ventral mesoderm (360); lateral plate mesoderm (238); paraxial mesoderm (823); presumptive cephalic mesoderm (18); mesoderm pectoral fin bud (12); lateral mesoderm (149); ventral lateral mesoderm (5); axial mesoderm (548); intermediate mesoderm (128); mesoderm pelvic fin bud (1); pharyngeal mesoderm (8); posterior lateral mesoderm (53); posterior lateral plate mesoderm (94); cephalic mesoderm (5); mesodermal cell (5)
Aspect: zebrafish anatomy
Further genes annotated only to more specific terms: 1456

Genes expressed here, continued:
- selenbp1: (Segmentation:10-13 somites, RNA in situ); (Segmentation:14-19 somites, RNA in situ); 2 more
- hey2: (Segmentation:1-4 somites, RNA in situ); (Segmentation:10-13 somites, RNA in situ); 3 more
- msrb1a: (Segmentation:14-19 somites, RNA in situ)
- irx7: (Segmentation:26+ somites, RNA in situ); (Segmentation:1-4 somites, RNA in situ); 5 more
- amotl2a: (Segmentation:1-4 somites, RNA in situ); (Segmentation:5-9 somites, RNA in situ); 1 more
- foxa2: (Gastrula:Shield, RNA in situ) PMID:10068636; (Gastrula:75%-epiboly, RNA in situ) PMID:10068636
- snw1: (Segmentation:1-4 somites, RNA in situ) PMID:21358802; (Segmentation:5-9 somites, RNA in situ) PMID:21358802
- slc38a7: (Segmentation:20-25 somites, RNA in situ); (Segmentation:26+ somites, RNA in situ); 1 more
- marcksl1a: (Segmentation:10-13 somites, RNA in situ); (Segmentation:5-9 somites, RNA in situ); 2 more
- efemp2b: (Gastrula:50%-epiboly, RNA in situ); (Gastrula:75%-epiboly, RNA in situ); 4 more
- cxcr4b (C-X-C motif chemokine receptor 4b): (Segmentation:14-19 somites, RNA in situ)
- znfl1b: (Gastrula:Bud, RNA in situ) PMID:28623229
- nrp2b: (Segmentation:5-9 somites, RNA in situ); (Segmentation:20-25 somites, RNA in situ); 4 more
- epha4a: (Segmentation:14-19 somites, RNA in situ) PMID:15809039; (Segmentation:10-13 somites, RNA in situ) PMID:15809039
- znfl1l: (Gastrula:Bud, RNA in situ) PMID:28623229
- aplnrb: (Gastrula:75%-epiboly, RNA in situ) PMID:17336905
- prox1a: (Pharyngula:Prim-5, RNA in situ) PMID:18367159
- colec12: (Segmentation:14-19 somites, RNA in situ); (Segmentation:5-9 somites, RNA in situ); 2 more
- ntrk2a: (Segmentation:5-9 somites, RNA in situ) PMID:29322524
- tbxta: (Segmentation:10-13 somites, RNA in situ) PMID:35346765; (Gastrula:75%-epiboly, RNA in situ) PMID:25605329; 28 more
- wnt8a: (Gastrula:75%-epiboly, RNA in situ) PMID:28359809; (Gastrula:90%-epiboly, RNA in situ) PMID:17826762; 3 more
- gsc: (Gastrula:Shield, RNA in situ) PMID:28468752; (Gastrula:Shield, RNA in situ); 19 more
- sb:cb461: (Gastrula:Germ-ring, RNA in situ); (Gastrula:90%-epiboly, RNA in situ); 4 more
- tgfb2: (Segmentation:20-25 somites, RNA in situ); (Segmentation:10-13 somites, RNA in situ)
- id1: (Segmentation:5-9 somites, RNA in situ); (Gastrula:Bud, RNA in situ); 3 more
- ppp1r12a: (Pharyngula:Prim-15, RNA in situ) PMID:18776143
- wu:fc23b05: (Segmentation:14-19 somites, RNA in situ)
- myh7: (Segmentation:14-19 somites, RNA in situ) PMID:12761854
- cmtm6: (Gastrula:50%-epiboly, RNA in situ); (Gastrula:90%-epiboly, RNA in situ); 4 more
- etv4: (Segmentation:5-9 somites, RNA in situ); (Segmentation:1-4 somites, RNA in situ); 2 more
- cd34: (Gastrula:Bud, RNA in situ); (Segmentation:5-9 somites, RNA in situ); 9 more
- cnmd: (Segmentation:1-4 somites, RNA in situ); (Segmentation:5-9 somites, RNA in situ); 2 more
- wnt11f2: (Segmentation:1-4 somites, RNA in situ); (Segmentation:10-13 somites, RNA in situ); 2 more
- bmp2b: (Blastula:30%-epiboly, RNA in situ) PMID:28468752; (Gastrula:90%-epiboly, RNA in situ) PMID:28468752; 5 more
- dag1 (dystroglycan 1): (Pharyngula:Prim-5, RNA in situ) PMID:12091319
- msgn1: (Segmentation:14-19 somites, RNA in situ) PMID:33154036
- zswim5: (Gastrula:Shield, RNA in situ); (Gastrula:90%-epiboly, RNA in situ); 4 more
- si:ch211-197h24.9: (Gastrula:Shield, RNA in situ); (Gastrula:50%-epiboly, RNA in situ); 4 more
- il17rd: (Segmentation:1-4 somites, RNA in situ); (Segmentation:10-13 somites, RNA in situ); 2 more
- tgfb3: (Segmentation:14-19 somites, RNA in situ); (Segmentation:20-25 somites, RNA in situ)
- hmgb3a: (Gastrula:Bud, RNA in situ)
- dact1: (Segmentation:5-9 somites, RNA in situ); (Segmentation:10-13 somites, RNA in situ); 3 more
- cdx1a: (Gastrula:Bud, RNA in situ) PMID:15708563
- wu:fc18c07: (Pharyngula:Prim-5, RNA in situ)
- szl: (Segmentation:5-9 somites, RNA in situ) PMID:17331724
- zfand5a: (Gastrula:Bud, RNA in situ)
- atp2a1 (ATPase sarcoplasmic/endoplasmic reticulum Ca2+ transporting 1): (Segmentation:14-19 somites, RNA in situ)
- cxcl12b: (Gastrula:75%-epiboly, RNA in situ) PMID:18579679; (Gastrula:75%-epiboly, RNA in situ) PMID:18719251; 2 more
- gmnn (geminin DNA replication inhibitor): (Segmentation:5-9 somites, RNA in situ); (Segmentation:26+ somites, RNA in situ); 4 more
- sox18: (Gastrula:Bud, RNA in situ) PMID:18377889
- sb:cb170: (Segmentation:20-25 somites, RNA in situ); (Segmentation:14-19 somites, RNA in situ); 2 more
- hspb1: (Pharyngula:Prim-5, RNA in situ); (Segmentation:26+ somites, RNA in situ); 1 more
- smarca4a: (Segmentation:1-4 somites, RNA in situ) PMID:18056260
- sb:cb652: (Gastrula:Germ-ring, RNA in situ); (Gastrula:90%-epiboly, RNA in situ); 4 more
- spon1b: (Pharyngula:Prim-5, RNA in situ); (Segmentation:26+ somites, RNA in situ); 1 more
- sb:cb319: (Segmentation:5-9 somites, RNA in situ); (Segmentation:14-19 somites, RNA in situ); 2 more
- cdh2: (Gastrula:Bud, RNA in situ) PMID:17826762
- cmlc1: (Segmentation:14-19 somites, RNA in situ) PMID:12761854; (Gastrula:75%-epiboly, RNA in situ) PMID:24316148
- adgrg6: (Pharyngula:Prim-5, RNA in situ) PMID:24067352
- etv5b: (Segmentation:1-4 somites, RNA in situ) PMID:17239227; (Segmentation:14-19 somites, RNA in situ)
- fstl1b: (Segmentation:5-9 somites, RNA in situ)
- sqstm1: (Segmentation:20-25 somites, RNA in situ); (Pharyngula:Prim-5, RNA in situ); 1 more
- dtl: (Segmentation:14-19 somites, RNA in situ)
- crip2: (Segmentation:10-13 somites, RNA in situ) PMID:24823359
- sb:cb492: (Segmentation:14-19 somites, RNA in situ); (Segmentation:1-4 somites, RNA in situ); 5 more
- sb:eu538: (Segmentation:1-4 somites, RNA in situ); (Segmentation:5-9 somites, RNA in situ); 1 more
- bnc2 (basonuclin zinc finger protein 2): (Segmentation:14-19 somites, RNA in situ) PMID:19956727
- qkia: (Segmentation:14-19 somites, RNA in situ); (Segmentation:1-4 somites, RNA in situ); 5 more
- sh3gl1b (SH3-domain GRB2-like 1b): (Gastrula:Shield, RNA in situ); (Gastrula:Bud, RNA in situ); 4 more
- znfl1: (Gastrula:Bud, RNA in situ) PMID:28623229
- isl1a: (Segmentation:1-4 somites, RNA in situ); (Segmentation:5-9 somites, RNA in situ); 1 more
- tnnt2a: (Segmentation:10-13 somites, RNA in situ) PMID:12761854; (Segmentation:14-19 somites, RNA in situ) PMID:12761854
- lft1: (Gastrula:Bud, RNA in situ) PMID:28887217; (Segmentation:14-19 somites, RNA in situ) PMID:28076796
- cxcr4a: (Gastrula:Bud, RNA in situ); (Gastrula:75%-epiboly, RNA in situ); 5 more
- sult6b1: (Segmentation:20-25 somites, RNA in situ); (Segmentation:26+ somites, RNA in situ); 1 more
- cbsb (cystathionine beta-synthase b): (Gastrula:Shield, RNA in situ); (Gastrula:75%-epiboly, RNA in situ); 4 more
- mespab: (Gastrula:75%-epiboly, RNA in situ) PMID:22562204
- gjc4b: (Segmentation:10-13 somites, RNA in situ); (Segmentation:14-19 somites, RNA in situ); 2 more
- plod3: (Segmentation:14-19 somites, RNA in situ); (Segmentation:1-4 somites, RNA in situ); 5 more
- fzd2: (Gastrula:90%-epiboly, RNA in situ); (Segmentation:20-25 somites, RNA in situ); 7 more
- snai1a: (Segmentation:1-4 somites, RNA in situ); (Segmentation:14-19 somites, RNA in situ); 12 more
- mylpfb: (Segmentation:20-25 somites, RNA in situ); (Segmentation:26+ somites, RNA in situ); 1 more
- smarcd3b: (Gastrula:Bud, RNA in situ) PMID:18056260; (Segmentation:1-4 somites, RNA in situ) PMID:18056260
- col15a1b: (Segmentation:5-9 somites, RNA in situ); (Segmentation:14-19 somites, RNA in situ); 2 more
- scn4ab (sodium channel, voltage-gated, type IV, alpha, b): (Gastrula:Bud, RNA in situ) PMID:16615064
- efnb2a: (Segmentation:10-13 somites, RNA in situ); (Pharyngula:Prim-5, RNA in situ)
- snu13b: (Segmentation:5-9 somites, RNA in situ); (Segmentation:10-13 somites, RNA in situ); 2 more
- irx5a (iroquois homeobox 5a): (Segmentation:10-13 somites, RNA in situ) PMID:16217788
- desma: (Segmentation:10-13 somites, RNA in situ); (Segmentation:26+ somites, RNA in situ); 5 more
- gdf6a: (Segmentation:20-25 somites, RNA in situ); (Segmentation:14-19 somites, RNA in situ); 2 more
- tcf25: (Segmentation:14-19 somites, RNA in situ)
- gadd45ba: (Pharyngula:Prim-5, RNA in situ); (Gastrula:75%-epiboly, RNA in situ) PMID:15623554; 4 more
- pwp2h: (Segmentation:10-13 somites, RNA in situ); (Segmentation:14-19 somites, RNA in situ); 2 more
- zic2a: (Segmentation:14-19 somites, RNA in situ)
- sall4: (Segmentation:14-19 somites, RNA in situ)
- meis3: (Pharyngula:Prim-15, RNA in situ) PMID:18687323; (Pharyngula:Prim-15, RNA in situ) PMID:26354419; 2 more
- lgmn: (Segmentation:26+ somites, RNA in situ); (Segmentation:14-19 somites, RNA in situ); 2 more
- cad: (Segmentation:14-19 somites, RNA in situ)
- rbp5: (Segmentation:14-19 somites, RNA in situ); (Segmentation:20-25 somites, RNA in situ); 5 more
- unc45b: (Segmentation:20-25 somites, RNA in situ); (Segmentation:10-13 somites, RNA in situ); 4 more
- lgals3b: (Segmentation:14-19 somites, RNA in situ)
- crabp2a: (Segmentation:1-4 somites, RNA in situ); (Segmentation:26+ somites, RNA in situ); 5 more
- tnnc1a (troponin C type 1a (slow)): (Segmentation:14-19 somites, RNA in situ) PMID:12761854
- dand5: (Segmentation:14-19 somites, RNA in situ) PMID:16628609
- sb:cb412 (sb:cb412): (Gastrula:Bud, RNA in situ); (Gastrula:Germ-ring, RNA in situ); 4 more
- eve1: (Blastula:30%-epiboly, RNA in situ) PMID:28468752; (Gastrula:Germ-ring, RNA in situ) PMID:28468752; 6 more
- wu:fb23h02: (Gastrula:Bud, RNA in situ); (Pharyngula:Prim-5, RNA in situ); 2 more
- twist1a: (Gastrula:75%-epiboly, RNA in situ) PMID:27406002; (Segmentation:14-19 somites, RNA in situ); 2 more
- zgc:64051: (Segmentation:14-19 somites, RNA in situ)
- serpinh1b: (Segmentation:10-13 somites, RNA in situ); (Segmentation:1-4 somites, RNA in situ); 2 more
- dld: (Segmentation:1-4 somites, RNA in situ) PMID:9425132; (Gastrula:Bud, RNA in situ) PMID:9425132; 1 more
- prrx1a: (Segmentation:1-4 somites, RNA in situ); (Segmentation:10-13 somites, RNA in situ); 2 more
- fsta: (Segmentation:5-9 somites, RNA in situ); (Segmentation:1-4 somites, RNA in situ); 4 more
- rbbp7: (Segmentation:14-19 somites, RNA in situ)
- mmp14a: (Segmentation:1-4 somites, RNA in situ); (Segmentation:5-9 somites, RNA in situ); 1 more
- rnd3a: (Gastrula:Shield, RNA in situ); (Gastrula:90%-epiboly, RNA in situ); 4 more
- pik3c2a (phosphatidylinositol-4-phosphate 3-kinase, catalytic subunit type 2 alpha): (Segmentation:14-19 somites, RNA in situ)
- glulb: (Segmentation:14-19 somites, RNA in situ)
- itga3b: (Segmentation:14-19 somites, RNA in situ)
- edn1: (Pharyngula:Prim-25, RNA in situ) PMID:19409884
- htra1a: (Gastrula:Bud, RNA in situ) PMID:22949504
- fgf3: (Segmentation:5-9 somites, RNA in situ) PMID:17079270; (Segmentation:10-13 somites, RNA in situ) PMID:17215310
- hand2 (heart and neural crest derivatives expressed 2): (Segmentation:10-13 somites, RNA in situ) PMID:17592114; (Gastrula:75%-epiboly, RNA in situ) PMID:10906469; 2 more
- drll.3: (Gastrula:75%-epiboly, RNA in situ) PMID:25051985; (Gastrula:90%-epiboly, RNA in situ) PMID:25051985
- pcdh8.1 (protocadherin 8, tandem duplication 1): (Segmentation:14-19 somites, RNA in situ) PMID:33154036; (Gastrula:75%-epiboly, RNA in situ) PMID:10556055; 11 more
- septin9a (septin 9a): (Segmentation:1-4 somites, RNA in situ); (Gastrula:50%-epiboly, RNA in situ); 7 more
- fn1b: (Gastrula:50%-epiboly, RNA in situ); (Gastrula:Shield, RNA in situ); 5 more
- rrbp1b: (Segmentation:26+ somites, RNA in situ); (Segmentation:20-25 somites, RNA in situ); 1 more
- mmp9: (Segmentation:20-25 somites, RNA in situ) PMID:25281506; (Segmentation:10-13 somites, RNA in situ) PMID:16815100
- fgfrl1b: (Segmentation:1-4 somites, RNA in situ) PMID:17011755
- sb:cb681 (sb:cb681): (Segmentation:10-13 somites, RNA in situ); (Segmentation:1-4 somites, RNA in situ); 1 more
- map1b: (Gastrula:Bud, RNA in situ) PMID:26782621
- sidt2: (Gastrula:75%-epiboly, RNA in situ); (Gastrula:Shield, RNA in situ); 8 more
- six3b: (Gastrula:Bud, RNA in situ); (Gastrula:Shield, RNA in situ); 4 more
- col9a2 (collagen type IX alpha 2 chain): (Segmentation:26+ somites, RNA in situ); (Segmentation:20-25 somites, RNA in situ); 4 more
- sb:cb439: (Segmentation:1-4 somites, RNA in situ); (Segmentation:5-9 somites, RNA in situ); 1 more
- cdk5rap3: (Hatching:Long-pec, RNA in situ) PMID:21523853; (Pharyngula:Prim-5, RNA in situ) PMID:21523853
- map3k4: (Segmentation:14-19 somites, RNA in situ)
- pbxip1a (pre-B-cell leukemia homeobox interacting protein 1a): (Pharyngula:Prim-5, RNA in situ)
- ptgs1: (Pharyngula:Prim-5, RNA in situ) PMID:31114004; (Segmentation:14-19 somites, RNA in situ) PMID:15936346
- cbfa2t2: (Gastrula:Bud, RNA in situ); (Gastrula:Germ-ring, RNA in situ); 4 more
- rdh10a: (Segmentation:14-19 somites, RNA in situ); (Segmentation:10-13 somites, RNA in situ); 2 more
- cdon: (Segmentation:14-19 somites, RNA in situ); (Segmentation:5-9 somites, RNA in situ); 2 more
- id:ibd5030 (id:ibd5030): (Segmentation:14-19 somites, RNA in situ)
- nop2 (NOP2 nucleolar protein homolog (yeast)): (Segmentation:1-4 somites, RNA in situ); (Segmentation:10-13 somites, RNA in situ); 1 more
- plekhh1 (pleckstrin homology, MyTH4 and FERM domain containing H1): (Segmentation:1-4 somites, RNA in situ) PMID:17065323; (Gastrula:Bud, RNA in situ) PMID:17065323
- tpbg1b: (Segmentation:10-13 somites, RNA in situ); (Segmentation:1-4 somites, RNA in situ); 1 more
- angptl7: (Gastrula:Bud, RNA in situ); (Gastrula:90%-epiboly, RNA in situ); 8 more
- copa: (Segmentation:10-13 somites, RNA in situ); (Segmentation:14-19 somites, RNA in situ); 2 more
- fgf24: (Pharyngula:Prim-5, RNA in situ) PMID:23913342
- irx3a: (Segmentation:14-19 somites, RNA in situ) PMID:16217788; (Segmentation:1-4 somites, RNA in situ) PMID:16217788
- nherf1a: (Segmentation:1-4 somites, RNA in situ); (Segmentation:5-9 somites, RNA in situ); 2 more
- flrt3: (Segmentation:10-13 somites, RNA in situ); (Segmentation:5-9 somites, RNA in situ); 1 more
- wu:fc57f07: (Gastrula:Bud, RNA in situ)
- col9a1b: (Segmentation:5-9 somites, RNA in situ); (Segmentation:1-4 somites, RNA in situ); 2 more
- ip6k2b: (Gastrula:Germ-ring, RNA in situ); (Gastrula:75%-epiboly, RNA in situ); 4 more
- rlim: (Gastrula:75%-epiboly, RNA in situ) PMID:22560923
- gbx2: (Segmentation:5-9 somites, RNA in situ) PMID:16775002
- tle3b: (Gastrula:50%-epiboly, RNA in situ); (Gastrula:75%-epiboly, RNA in situ); 4 more
- stox1: (Gastrula:75%-epiboly, RNA in situ); (Gastrula:50%-epiboly, RNA in situ); 5 more
- lrfn5a: (Segmentation:1-4 somites, RNA in situ); (Segmentation:5-9 somites, RNA in situ); 1 more
- pde7a: (Segmentation:20-25 somites, RNA in situ); (Pharyngula:Prim-5, RNA in situ); 1 more
- pcdh10b: (Segmentation:20-25 somites, RNA in situ) PMID:16261626; (Gastrula:Bud, RNA in situ) PMID:16261626; 3 more
- bnc1 (basonuclin zinc finger protein 1): (Segmentation:14-19 somites, RNA in situ) PMID:19956727
- kdrl (kinase insert domain receptor like): (Segmentation:5-9 somites, RNA in situ) PMID:17306248; (Segmentation:5-9 somites, RNA in situ) PMID:19605500; 1 more
- tenm3: (Segmentation:1-4 somites, RNA in situ); (Segmentation:5-9 somites, RNA in situ); 2 more
- tpi1b: (Segmentation:14-19 somites, RNA in situ)
- si:ch211-222l21.1: (Segmentation:20-25 somites, RNA in situ); (Segmentation:14-19 somites, RNA in situ); 1 more
- hapln1b: (Segmentation:5-9 somites, RNA in situ)
- ppp1r3ca: (Gastrula:Germ-ring, RNA in situ); (Segmentation:10-13 somites, RNA in situ); 8 more
- aldh1a2: (Pharyngula:Prim-5, RNA in situ) PMID:21205785; (Gastrula:75%-epiboly, RNA in situ) PMID:27406002; 10 more
- ephb4b: (Segmentation:14-19 somites, RNA in situ); (Segmentation:10-13 somites, RNA in situ); 2 more
- dnah9: (Segmentation:10-13 somites, RNA in situ) PMID:15716348
- ctsf: (Segmentation:26+ somites, RNA in situ); (Pharyngula:Prim-5, RNA in situ); 1 more
- plpp1a: (Segmentation:14-19 somites, RNA in situ)
- tnnt2c: (Segmentation:1-4 somites, RNA in situ); (Segmentation:14-19 somites, RNA in situ); 2 more
- pax2a: (Pharyngula:Prim-5, RNA in situ); (Pharyngula:Prim-5, RNA in situ) PMID:17647295; 10 more
